Organism: Mus musculus
Source: Gene Ontology annotations
Aspect: biological process
Evidence codes: IMP mutant phenotype

Genes annotated directly (2):
- Fgfr2 (fibroblast growth factor receptor 2): acts upstream of or within, IMP (occurs in prostate epithelium) PMID:17215304
- Trp63 (transformation related protein 63): acts upstream of or within, IMP PMID:15371309

GO term: squamous basal epithelial stem cell differentiation involved in prostate gland acinus development
The process in which a relatively unspecialized epithelial cell acquires specialized features of a squamous basal epithelial stem cell of the prostate.
Identifier: GO:0060529
Parent terms: is a glandular epithelial cell differentiation; is a stem cell differentiation; is a epithelial cell differentiation involved in prostate gland development; part of prostate glandular acinus development
